Organism: Mus musculus
Source: Mouse Genome Informatics, Mammalian Phenotype annotations of single-gene genotypes

Genes whose perturbation gives this phenotype (8):
- Cers3 (ceramide synthase 3): Cers3<tm1.1Rsnd>/Cers3<tm1.1Rsnd> PMID:22038835
- Krt10 (keratin 10): Krt10<tm2Tmm>/Krt10<tm2Tmm> PMID:15679119
- Nipal4 (NIPA-like domain containing 4): Nipal4<tm1Akih>/Nipal4<tm1Akih> PMID:29174370
- Pnpla1 (patatin-like phospholipase domain containing 1): Pnpla1<tm1a(KOMP)Wtsi>/Pnpla1<tm1a(KOMP)Wtsi> PMID:28369476
- Ppard (peroxisome proliferator activator receptor delta): Ppard<tm1Yjj>/Ppard<tm1Yjj> PMID:19675577
- Slurp1 (secreted Ly6/Plaur domain containing 1): Slurp1<tm1Lex>/Slurp1<tm1Lex> PMID:24499735; Slurp1<tm1.1Sgy>/Slurp1<tm1.1Sgy> PMID:24499735
- St14 (suppression of tumorigenicity 14 (colon carcinoma)): St14<tm2Bug>/St14<tm2Bug> PMID:14638864; St14<tm1Bug>/St14<tm1Bug> PMID:14638864
- Zfp750 (zinc finger protein 750): Zfp750<tm1b(EUCOMM)Wtsi>/Zfp750<tm1b(EUCOMM)Wtsi> PMID:37115925

Phenotype: abnormal stratum corneum lipid matrix formation
altered lipid composition or intercellular lipid matrix assembly in the stratum corneum, usually resulting in loss of epidermal barrier function; normally, the intercorneocyte lipid matrix consists of a complex lipid mixture of ceramides, cholesterol and long-chain saturated fatty acids that self-assembles into an ordered multilayer structure known as lipid lamellae
Identifier: MP:0009596
Synonyms: abnormal intercorneocyte lamellar lipids; abnormal intercorneocyte lipid lamellae; abnormal stratum corneum extracellular lipid matrix; defective epidermal lipid matrix composition; epidermal lipid matrix defects
Parent terms: is a abnormal epidermis stratum corneum morphology
